Gene list: serine/threonine protein kinase complex
Species: Homo sapiens
Database: Harmonizome dataset COMPARTMENTS Text-mining Protein Localization Evidence Scores
Description: A protein complex which is capable of protein serine/threonine kinase activity. (Gene Ontology, GO_1902554)
Set type: cellular component
Association: protein-cellular component associations from automated text-mining of biomedical literature
Measurement: association by text-mining

Genes (401):
CDK9, TGFB1, CDK7, TGFBR1, CCNT1, TGFBR2, NSMF, HEXIM1, CCNK, ACVR1B, GTF2H4, SMAD2, JAG2, BRD4, SUPT5H, ZNF512, SMAD4, TAT, SMAD7, AFF4, CCNT2, LARP7, HEXIM2, ERCC2, SLK,
CDK12, CCNH, SUPT4H1, SETD2, H3-3B, H3-3A, H3-7, MEPCE, CDK8, SERPINE1, ELL2, SMAD3, ELL, AFF1, MLLT1, H2BC26, H2BC18, H2BC9, H2BC5, H2BC4, H2BC7, H2BC1, ZFYVE9, ACVR1C, CDK4,
TGFB2, MNAT1, RELA, TGFB3, SMAD6, IKBKB, GTF2H5, CDC37, SKI, CDK13, AFF3, TAF7, SMURF1, MAP3K13, CDK2, HMGA1, RUNX1, HECW1, PRKDC, BRD2, IKBKG, ZFYVE16, SUPT6H, DOT1L, SMAD9,
PMEPA1, POLR2A, NFKBIA, SMAD5, BICRA, ALK, XRCC6, MLLT3, CIITA, KAT2B, RNGTT, NUAK2, CCNC, PPM1B, PPP1R10P1, BMPR1A, BCL11B, MED26, AFF2, CD4, AMHR2, ELL3, TP53, RIPK1, DCLRE1C,
NFKBIB, GTF2E1, PPM1A, ACVR1, TRAF6, BCL10, TNF, RNF20, BRDT, MAP3K12, HSPA4, HNRNPDL, NSD3, FOXH1, SNW1, ERCC5, MALT1, STK4, ATM, PRP4K, TRIP6, XRCC4, TOX3, TLK1, HNRNPC,
MAP4K5, IWS1, XRCC5, MAP3K20, ATP23, STK11, ASH1L, MDFI, PRKAB2, H4C2, H4C3, H4C8, H4C4, H4C9, H4C11, H4C12, H4C5, H4C1, H4C6, H4C14, H4C15, H4C13, H4C16, PRKD3, CHUK,
FKBP1A, NFKBIE, SMURF2, AIRE, HIC2, BRD3, REL, PRDM14, CAB39, CAMK1D, SKP2, GRN, GTF2B, PRKAB1, ISYNA1, JUNB, ENG, DEFA1B, GTF2F1, TEF, DEFA1, CSTF1, UBE2N, SSU72, SP3,
TBK1, RELB, SETD1A, LMO2, FCGR2B, RAPGEF3, TNFRSF1A, DYRK1A, TRAF5, MARK2, NELFA, FNIP2, FNIP1, GTF2H1, FBXO11, PLK4, DTNBP1, RBM23, ILF3, ACVR2A, HK2, CLU, EEF1G, PPP1R10, PTGS2,
JMJD6, ELP3, CCN2, GTF2H3, LIG4, IL1B, MAP3K7, SLC5A5, TBP, RECQL4, MTNAP1, SMYD3, PCF11, ABL1, RNF31, MC5R, CRBN, ID1, NHEJ1, KLF9, NPM1, TANK, PPM1G, IKBKE, MYOD1,
NUP133, KMT5C, TRAF2, WDR82, IRF3, CBX8, TNIP1, DEAF1, WRN, RPS6KA5, HIPK3, SUMO3, TNFAIP3, HSF1, FOS, GNRHR, EME1, STRADA, HTATIP2, SIK2, MAP3K8, PEDS1, SUMO2, HSP90AA1, APOBEC3C,
RARG, APEX1, LTBR, PRKAG2, BCOR, NSD2, MAP3K3, SOS2, MAP3K1, ATIC, SIVA1, MAP4K1, KMT2A, MED23, RBCK1, CARD11, ERC1, NUTM1, EDARADD, PCLAF, IRAK4, ELP1, RECQL, RIPK2, SHARPIN,
PPP4R1, TRADD, PEDS1-UBE2V1, BIRC2, PYCR1, MYD88, TRAPPC9, JUN, TAB2, PRDM2, FLCN, XIAP, ADK, H2AX, TRAF1, TRAF3, UBE2D3, CUEDC2, AKT1, RRAS, RIGI, AXIN1, CARD14, MAP3K11, CASP8,
NLRP4, IRAK1, PIAS4, MTA1, TRPC4AP, CD40, BCL2L1, ZBTB17, BATF, ZNF10, CAMKK2, CYLD, PRKN, TPT1, MINDY3, MATK, CBL, TPO, TRIO, UBD, TRAF3IP2, MIB2, FOXG1, FCGR2A, CALM3,
CALM1, CALM2, JUND, MUS81, IRF7, NLRC5, POLI, HOMER3, BIRC3, TAX1BP1, NR5A1, OPTN, TLR4, PTEN, IMMT, MECOM, CCND1, IL7R, AMD1, TNIK, MDC1, HDAC2, ICAM1, IRAK2, ELN,
EIF2AK4, LPP, FCGR1A, ATG10, ISG15, CMA1, CNTLN, CARD17P, FAF1, RPS6KA1, PRL, GADD45A, TRAF4, FBN1, CXADR, NOD1, EGFR, UNG, MAP4K4, CAMK2B, MMP9, RARS1, PARD6A, MAP4K2, LEPR,
AICDA, MCM7, LRP2, ROCK1P1, BMP4, HDAC3, MAVS, GBP1, WNT1, PIK3C3, BRCA2, MTOR, BRCA1, UBE2K, NCOA3, RGS16, CD59, PRKD1, MAPK14, ZYX, SRSF1, CARD9, WRNIP1, TNFSF10, ZHX2,
FOXC2
